GO term: beta-N-acetylhexosaminidase activity
Species: Drosophila melanogaster
Database: Gene Ontology annotations
Description: Catalysis of the hydrolysis of terminal non-reducing N-acetyl-D-hexosamine residues in N-acetyl-beta-D-hexosaminides.
Identifier: GO:0004563
Parent terms: is a hexosaminidase activity
Child terms with annotated genes: beta-N-acetylglucosaminidase activity (3)
Aspect: molecular function
Evidence codes: IDA direct assay; IEA electronic annotation; ISS sequence or structural similarity

Genes annotated directly (4):
- CG7985 (uncharacterized protein): enables, ISS
- Hexo1 (Hexosaminidase 1): enables, IDA PMID:1834255; IEA
- Hexo2 (Hexosaminidase 2): enables, IDA PMID:1834255; IEA
- fdl (fused lobes): enables, IEA; ISS
